GO term: ribose phosphate metabolic process
Species: Canis lupus familiaris
Database: Gene Ontology annotations
Description: The chemical reactions and pathways involving ribose phosphate, any phosphorylated ribose sugar.
Identifier: GO:0019693
Synonyms: ribose phosphate metabolism
Parent terms: is a organophosphate metabolic process; is a carbohydrate derivative metabolic process
Child terms with annotated genes: ribonucleotide metabolic process (281); ribose phosphate biosynthetic process (157); 5-phosphoribose 1-diphosphate metabolic process (6)
Aspect: biological process
Evidence codes: IEA electronic annotation

Genes annotated directly (1):
- NUDT5 (nudix hydrolase 5): involved in, IEA

Further genes annotated to more specific terms (288):
ATP5F1B, AMPD2, A0A8I3MHN8, LOC102156116, PGAM1, LOC106559724, GCK, PDE2A, PDE5A, A0A8I3P208, NME1, LOC482600, IMPDH2, RAN, AK4, A0A8I3NY31, IMPDH1, CAD, NT5C1B, A0A8I3NAJ9, A0A8I3PM93, PDE4B, GMPR2, LOC610725, A0A8I3N5H2,
ADCY1, ATP5F1E, SULT2B1, A0A8I3P4M1, LOC102151856, NME6, A0A8I3NQ83, ATP6V1B2, PKLR, MYH8, EPHA2, LOC100683724, A0A8I3NBV4, A0A8I3Q7R7, A0A8I3P771, NPPB, A0A8I3NZZ6, A0A8I3RUK5, PRPS2, ADSL, A0A8I3Q3T4, A0A8I3NB76, UCKL1, COX11, ATP5ME,
LRGUK, LOC106558132, ATP1B1, A0A8I3S9R2, ATP5F1A, ATP6, GUK1, UCK2, PPAT, PDE4C, A0A8I3N6A4, ADCY6, PRPSAP2, G6PD, ATP5PF, NME2, A0A8I3N362, NMNAT1, HK2, UCP2, LRRK2, A0A8I3QPR4, PDE4A, NUDT18, ATP5MC1,
PFAS, GUCY2C, LOC102151775, A0A8I3MN01, NME4, ATP6V1A, LOC100684571, ABCC6, ENPP1, A0A8I3NNM6, LOC483943, AMPD1, HPRT1, ADCY2, RFK, PRPS1, A0A8I3MB71, AMPD3, ATP5F1C, PGAM2, A0A8I3RYY3, A0A8I3PFP3, URAD, MIMS2, VCP,
ADA, PFKP, NPR1, PARP1, ATP5MC2, MYH3, GUCY2D, A0A8I3MEA4, A0A8I3QBL2, NME5, LOC119877479, ENO3, ALDOB, GIMAP7, LOC100855425, LOC608048, A0A8I3S562, A0A8I3PSY6, GAPDHS, PAPSS2, ADCY8, NPR2, GUCY1B1, HKDC1, NPPA,
A0A8I3NAZ1, A0A8I3RTT0, E2RHH8, ATIC, LOC102156885, PAPSS1, A0A8I3ML02, AK5, ADCY3, LOC102157398, PNP, PFKL, A0A8I3NSX3, LOC119867101, GNAI3, ADCY5, LOC119879134, A0A8I3P6L0, GPI, A0A8I3Q3V2, PKM, A0A8I3NBQ2, A0A8I3MKR6, ALDOC, A0A8I3PXG0,
ENTPD5, A0A8I3P8S6, ADCY10, ADCY4, PRPSAP1, ENTPD4, A0A8I3P3Q2, A0A8I3NMM1, NT5C1A, A0A8I3N318, EFL1, UCK1, TPI1, ADCY7, SULT1B1, ADSS2, SULT1C4, A0A8I3N496, PAICS, A0A8I3NTN5, DPYS, HK1, LOC119872230, NT5C, ADPGK,
LOC102154372, SULT1C3, ALDOA, A0A8I3NS85, NUDT2, PFKM, PDE8A, LOC100685007, LOC102155863, AK1, GUCY1A1, A0A8I3RZC5, CDA, PDE9A, A0A8I3PS87, BPGM, A0A8I3MA15, A0A8I3N1E7, APRT, CTPS2, LOC100688969, A0A8I3RXW2, GUCY1A2, A0A8I3P9E7, LOC102151128,
TGFB1, LOC102151342, A0A8I3NGE7, A0A8I3NUP2, AK2, NT5C2, GMPS, LOC102154094, LOC119866701, SULT1E1, PGK1, LOC100683222, A0A8I3RUV0, A0A8I3PT58, PRTFDC1, AK3, ADK, ATP8, CMPK1, DCK, A0A8I3PI79, MFN1, ENO1, NPPC, A0A8I3N5P6,
NT5E, A0A8I3RTP7, XDH, ATP5F1D, LOC106558049, A0A8I3NQC7, PDE4D, A0A8I3MKT0, A0A8I3N0R2, GUCY2F, NUDT4, LOC102154486, ENTPD1, CTPS1, A0A8I3P7K9, ENO4, A0A8I3SBB6, LOC106560188, A0A8I3P3A2, A0A8I3RZX0, A0A8I3P8C1, A0A8I3QA49, NUDT3, NME7, GART,
A0A8I3S0H7, HK3, ADCY9, A0A8I3PUD1, A0A8I3P2H8, UMPS, A0A8I3S4V2, A0A8I3NYX1, DHODH, LOC477441, ATP5PO, CLPX, ATP5MG, A0A8I3P5G0, PDE8B, ENO2, PRPS1L1, A0A8I3PYV1, A0A8I3Q3L5, ATP5MC3, GAPDH, A0A8I3NMI0, A0A8I3N486, ENTPD7, PGK2,
A0A8I3PX73, NME9, ENTPD6, A0A8I3PC93, LOC481849, STOML2, ADSS1, A0A8I3S1H3, ATP6V1B1, A0A8I3PZE8, A0A8I3MNX6, A0A8I3PH64, A0A8I3PHH5
